# Astrocyte 1 CL0000127

Organism: Homo sapiens
Source: Enrichr library Azimuth Cell Types 2021
Set type: marker genes of a cell type
Resource: https://azimuth.hubmapconsortium.org/

Genes (10):
- GJA1 (gap junction protein alpha 1)
- ID3 (inhibitor of DNA binding 3)
- GFAP (glial fibrillary acidic protein)
- ENTREP1 (endosomal transmembrane epsin interactor 1)
- FGFR3 (fibroblast growth factor receptor 3)
- ANGPTL4 (angiopoietin like 4)
- AQP4 (aquaporin 4)
- AGT (angiotensinogen)
- RASL12 (RAS like family 12)
- SLC14A1 (solute carrier family 14 member 1 (Kidd blood group))
